Disease: salt and pepper syndrome
Species: Rattus norvegicus
Database: Rat Genome Database disease ontology annotations
Description: A syndrome characterized by severe intellectual disability, epilepsy, scoliosis, choreoathetosis, dysmorphic facial features and altered dermal pigmentation that has material basis in homozygous or compound heterozygous mutation in the SIAT9 gene on chromosome 2p11.2.
Identifier: DOID:0060470
Synonyms: Amish infantile epilepsy syndrome; GM3 Synthase Deficiency; INFANTILE EPILEPSY SYNDROME; infantile-onset symptomatic epilepsy syndrome; salt & pepper syndrome; SALT AND PEPPER DEVELOPMENTAL REGRESSION SYNDROME
Parent terms: is a autosomal recessive disease; is a epilepsy; is a syndrome
Evidence codes: ISO sequence orthology

Genes annotated directly (7):
- Stxbp1 (syntaxin binding protein 1): ISO from ClinVar PMID:17576681; ISO from ClinVar PMID:18414213; ISO from ClinVar PMID:19557857
- Atxn2 (ataxin 2): ISO from ClinVar PMID:25741868
- Rhpn2 (rhophilin, Rho GTPase binding protein 2): ISO from ClinVar PMID:25741868
- Sema5a (semaphorin 5A): ISO from ClinVar PMID:25741868
- St3gal5 (ST3 beta-galactoside alpha-2,3-sialyltransferase 5): ISO from CTD; ISO from OMIM; ISO from ClinVar PMID:15502825
- Osbpl9 (oxysterol binding protein-like 9): ISO from ClinVar PMID:25741868
- Rorb (RAR-related orphan receptor B): ISO from ClinVar PMID:25741868
